Disease: Thickening of glomerular basement membrane
Species: Homo sapiens
Database: DisGeNET, all sources
UMLS: C0445347
Class: Finding

Score 0.1 to 0.3 (7):
- COL4A3 (collagen type IV alpha 3 chain)
- COL4A4 (collagen type IV alpha 4 chain)
- COL4A5 (collagen type IV alpha 5 chain)
- GATA3 (GATA binding protein 3)
- CFH (complement factor H)
- DGKE (diacylglycerol kinase epsilon)
- CEP83 (centrosomal protein 83)
